DNA-templated DNA replication
Mus musculus, Gene Ontology annotations

A DNA replication process that uses parental DNA as a template for the DNA-dependent DNA polymerases that synthesize the new strands.

Identifier: GO:0006261
Synonyms: DNA-dependent DNA replication
Parent terms: is a DNA replication
Child terms with annotated genes: mitochondrial DNA replication (12); DNA replication, synthesis of primer (6); DNA replication initiation (27); DNA strand elongation involved in DNA replication (14); pre-replicative complex assembly (1); cell cycle DNA replication (28); DNA-templated DNA replication maintenance of fidelity (64)
Aspect: biological process
Evidence codes: IBA biological aspect of ancestor; IDA direct assay; IEA electronic annotation; IMP mutant phenotype; ISO sequence orthology; ISS sequence or structural similarity

Genes annotated directly (20):
- Primpol (primase and polymerase (DNA-directed)): involved in, IEA
- Pold4 (polymerase (DNA-directed), delta 4): involved in, IBA; ISO; IEA
- Polg2 (polymerase (DNA directed), gamma 2, accessory subunit): involved in, IEA; ISO
- Wdhd1 (WD repeat and HMG-box DNA binding protein 1): involved in, IEA; IBA
- Pole (polymerase (DNA directed), epsilon): involved in, IEA; ISO
- Helb (helicase (DNA) B): acts upstream of or within, IDA PMID:11557815 | involved in, IBA; IEA
- Poln (DNA polymerase N): acts upstream of or within, ISO PMID:12794064 | involved in, IEA
- Pold1 (polymerase (DNA directed), delta 1, catalytic subunit): involved in, IBA; ISO; IEA
- Rpain (RPA interacting protein): acts upstream of or within, ISO
- Wdr18 (WD repeat domain 18): involved in, IBA
- Pole2 (polymerase (DNA directed), epsilon 2 (p59 subunit)): involved in, IEA; IBA; ISO
- Orc6 (origin recognition complex, subunit 6): acts upstream of or within, IMP (occurs in 1-cell stage embryo) PMID:20219456 | involved in, IEA
- Gins4 (GINS complex subunit 4): involved in, IEA
- Polq (polymerase (DNA directed), theta): involved in, IEA
- Twnk (twinkle mtDNA helicase): involved in, IEA; ISO
- Pole4 (polymerase (DNA-directed), epsilon 4 (p12 subunit)): involved in, IBA; ISO
- Wrnip1 (Werner helicase interacting protein 1): involved in, IBA
- Pold2 (polymerase (DNA directed), delta 2, regulatory subunit): involved in, ISO; IEA
- Chrac1 (chromatin accessibility complex 1): involved in, IBA
- Mcmbp (minichromosome maintenance complex binding protein): involved in, ISS (happens during mitotic S phase); IBA; IEA; ISO

Genes annotated directly: involved in, ISO (6):
Pole3 Pold3 Ssbp1 Rfc1 Polg Baz1a

Genes annotated directly: involved in, IBA; IEA; ISO (4):
- Rfc2 (replication factor C (activator 1) 2)
- Rfc3 (replication factor C (activator 1) 3)
- Rfc4 (replication factor C (activator 1) 4)
- Rfc5 (replication factor C (activator 1) 5)

Further genes annotated to more specific terms (102):
- Asf1a (anti-silencing function 1A histone chaperone)
- Atad5 (ATPase family, AAA domain containing 5)
- Atm (ataxia telangiectasia mutated)
- Atr (ataxia telangiectasia and Rad3 related)
- Atrx (ATRX, chromatin remodeler)
- Bard1 (BRCA1 associated RING domain 1)
- Blm (Bloom syndrome, RecQ like helicase)
- Bod1l (biorientation of chromosomes in cell division 1-like)
- Brca1 (breast cancer 1, early onset)
- Brca2 (breast cancer 2, early onset)
- Carm1 (coactivator-associated arginine methyltransferase 1)
- Ccne1 (cyclin E1)
- Ccne2 (cyclin E2)
- Cdc45 (cell division cycle 45)
- Cdc6 (cell division cycle 6)
- Cdk1 (cyclin dependent kinase 1)
- Cdk2 (cyclin dependent kinase 2)
- Cdk9 (cyclin dependent kinase 9)
- Cdt1 (chromatin licensing and DNA replication factor 1)
- Cenps (centromere protein S)
- Cenpx (centromere protein X)
- Ddx11 (DEAD/H box helicase 11)
- Dna2 (DNA replication helicase/nuclease 2)
- Dnaja3 (DnaJ heat shock protein family (Hsp40) member A3)
- Donson (downstream neighbor of SON)
- Dynll1 (dynein light chain LC8-type 1)
- Eme1 (essential meiotic structure-specific endonuclease 1)
- Eme2 (essential meiotic structure-specific endonuclease subunit 2)
- Etaa1 (Ewing tumor-associated antigen 1)
- Exd2 (exonuclease 3'-5' domain containing 2)
- Exo1 (exonuclease 1)
- Fam111a (family with sequence similarity 111, member A)
- Fancm (Fanconi anemia, complementation group M)
- Fbh1 (F-box DNA helicase 1)
- Fzr1 (fizzy and cell division cycle 20 related 1)
- Gen1 (GEN1, Holliday junction 5' flap endonuclease)
- Gins1 (GINS complex subunit 1)
- Gins3 (GINS complex subunit 3)
- Gmnn (geminin)
- Hltf (helicase-like transcription factor)
- Khdc3 (KH domain containing 3, subcortical maternal complex member)
- Kmt5a (lysine methyltransferase 5A)
- Lig1 (ligase I, DNA, ATP-dependent)
- Lig3 (ligase III, DNA, ATP-dependent)
- Mcm10 (minichromosome maintenance 10 replication initiation factor)
- Mcm2 (minichromosome maintenance complex component 2)
- Mcm3 (minichromosome maintenance complex component 3)
- Mcm4 (minichromosome maintenance complex component 4)
- Mcm5 (minichromosome maintenance complex component 5)
- Mcm6 (minichromosome maintenance complex component 6)
- Mcm7 (minichromosome maintenance complex component 7)
- Mcm9 (minichromosome maintenance 9 homologous recombination repair factor)
- Mgme1 (mitochondrial genome maintenance exonuclease 1)
- Mms22l (MMS22-like, DNA repair protein)
- Mre11a (MRE11A homolog A, double strand break repair nuclease)
- Mus81 (MUS81 structure-specific endonuclease subunit)
- Nbn (nibrin)
- Noc3l (NOC3 like DNA replication regulator)
- Nucks1 (nuclear casein kinase and cyclin-dependent kinase substrate 1)
- Ooep (oocyte expressed protein)
- Orc1 (origin recognition complex, subunit 1)
- Orc2 (origin recognition complex, subunit 2)
- Orc3 (origin recognition complex, subunit 3)
- Orc4 (origin recognition complex, subunit 4)
- Orc5 (origin recognition complex, subunit 5)
- Parp1 (poly (ADP-ribose) polymerase family, member 1)
- Pcna (proliferating cell nuclear antigen)
- Pola1 (polymerase (DNA directed), alpha 1)
- Pola2 (polymerase (DNA directed), alpha 2)
- Prim1 (DNA primase, p49 subunit)
- Prim2 (DNA primase, p58 subunit)
- Prkdc (protein kinase, DNA activated, catalytic polypeptide)
- Rad50 (RAD50 double strand break repair protein)
- Rad51 (RAD51 recombinase)
- Rad51c (RAD51 paralog C)
- Rbbp8 (retinoblastoma binding protein 8, endonuclease)
- Recql (RecQ protein-like)
- Recql5 (RecQ protein-like 5)
- Rfwd3 (ring finger and WD repeat domain 3)
- Rnaseh1 (ribonuclease H1)
- Rnaseh2a (ribonuclease H2, large subunit)
- Rnf126 (ring finger protein 126)
- Rny3 (RNA, Y3 small cytoplasmic (associated with Ro protein))
- Rrm1 (ribonucleotide reductase M1)
- Rrm2b (ribonucleotide reductase M2 B (TP53 inducible))
- Rtel1 (regulator of telomere elongation helicase 1)
- Samhd1 (SAM domain and HD domain, 1)
- Setmar (SET domain without mariner transposase fusion)
- Smarcal1 (SNF2 related chromatin remodeling ATPase like 1)
- Timeless (timeless circadian clock 1)
- Tipin (timeless interacting protein)
- Tk1 (thymidine kinase 1)
- Tk2 (thymidine kinase 2, mitochondrial)
- Tonsl (tonsoku-like, DNA repair protein)
- Topbp1 (topoisomerase (DNA) II binding protein 1)
- Traip (TRAF-interacting protein)
- Upf1 (UPF1 RNA helicase and ATPase)
- Wrn (Werner syndrome RecQ like helicase)
- Xrcc3 (X-ray repair complementing 3)
- Zfp830 (zinc finger protein 830)
- Zpr1 (ZPR1 zinc finger)
- Zranb3 (zinc finger, RAN-binding domain containing 3)
